# Mackenzie's Mission_Reproductive Carrier Screening (part 2 of 4)

Organism: Homo sapiens
Source: PanelApp Australia gene panels (green: diagnostic grade; amber: borderline; red: low evidence)

This panel has been developed by Mackenzie's Mission, a reproductive carrier screening project that will offer testing to 10,000 couples. Criteria used to select genes are: the condition should be life-limiting or disabling, with childhood onset, such that couples would be likely to take steps to avoid having an affected child; and/or be one for which early diagnosis and intervention would substantially change outcome (PMID: 32678339). The panel is managed by Mackenzie's Mission. Please note this panel is no longer in use but represents a historical record of the gene list used by Mackenzie's Mission.

Genes on the panel, continued:
- DNAH5: green, (biallelic; Ciliary dyskinesia, primary, 3, with or without situs inversus, 608644 (3))
- DNAI1: green, (biallelic; Ciliary dyskinesia, primary, 1, with or without situs inversus, 244400 (3))
- DNAI2: green, (biallelic; Ciliary dyskinesia, primary, 9, with or without situs inversus, 612444 (3))
- DNAJC12: green, (biallelic; Hyperphenylalaninemia, mild, non-BH4-deficient, 617384 (3), Autosomal recessive)
- DNAJC19: green, (biallelic; 3-methylglutaconic aciduria, type V, 610198 (3))
- DNAJC21 (DnaJ heat shock protein family (Hsp40) member C21): green, (biallelic; Bone marrow failure syndrome 3, 617052 (3), Autosomal recessive)
- DNAJC6: green, (biallelic; Parkinson disease 19, juvenile-onset, 615528 (3))
- DNMT3B: green, (biallelic; Immunodeficiency-centromeric instability-facial anomalies syndrome 1, 242860 (3))
- DOCK2: green, (biallelic; Immunodeficiency 40, 616433 (3))
- DOCK6: green, (biallelic; Adams-Oliver syndrome 2, 614219 (3))
- DOCK8: green, (biallelic; Hyper-IgE recurrent infection syndrome, autosomal recessive, 243700 (3))
- DOK7: green, (biallelic; Myasthenic syndrome, congenital, 10, 254300 (3))
- DOLK: green, (biallelic; Congenital disorder of glycosylation, type Im, 610768 (3))
- DONSON: green, (biallelic; Microcephaly, short stature, and limb abnormalities, 617604 (3), Autosomal recessive)
- DPAGT1 (dolichyl-phosphate N-acetylglucosaminephosphotransferase 1): green, (biallelic; Myasthenic syndrome, congenital, 13, with tubular aggregates, 614750 (3))
- DPH1: green, (biallelic; Developmental delay with short stature, dysmorphic features, and sparse hair, 616901 (3), Autosomal recessive)
- DRC4: green, (biallelic; Ciliary dyskinesia, primary, 33, 616726 (3), Autosomal recessive)
- DSP: green, (biallelic; Cardiomyopathy, dilated, with woolly hair and keratoderma, 605676 (3))
- DSTYK: green, (biallelic; Spastic paraplegia 23, 270750 (3), Autosomal recessive)
- DYM: green, (biallelic; Dyggve-Melchior-Clausen disease, 223800 (3))
- DYNC1I2: amber, (biallelic; Neurodevelopmental disorder with microcephaly and structural brain anomalies	, MIM#618492) PMID:31079899
- DYNC2H1: green, (biallelic; Short-rib thoracic dysplasia 3 with or without polydactyly, 613091 (3))
- DYNC2I1: green, (biallelic; Short-rib thoracic dysplasia 8 with or without polydactyly, 615503 (3))
- DYNC2I2: green, (biallelic; Short-rib thoracic dysplasia 11 with or without polydactyly, 615633 (3))
- DYNC2LI1: green, (biallelic; Short-rib thoracic dysplasia 15 with polydactyly, 617088 (3), Autosomal recessive)
- DYSF: green, (biallelic; Muscular dystrophy, limb-girdle, type 2B, 253601 (3))
- EARS2: green, (biallelic; Combined oxidative phosphorylation deficiency 12, 614924 (3))
- ECEL1: green, (biallelic; Arthrogryposis, distal, type 5D, 615065 (3))
- ECHS1 (enoyl-CoA hydratase, short chain 1): green, (biallelic; Mitochondrial short-chain enoyl-CoA hydratase 1 deficiency, 616277 (3))
- EDA: green, (x-linked; Ectodermal dysplasia 1, hypohidrotic, X-linked, 305100 (3))
- EDAR: green, (biallelic; Ectodermal dysplasia 10B, hypohidrotic/hair/tooth type, autosomal recessive, 224900 (3))
- EFEMP2: green, (biallelic; Cutis laxa, autosomal recessive, type IB, 614437 (3))
- EFNB1: green, (x-linked; Craniofrontonasal dysplasia, 304110 (3))
- EIF2AK3: green, (biallelic; Wolcott-Rallison syndrome, 226980 (3))
- EIF2AK4: green, (biallelic; Pulmonary venoocclusive disease 2, 234810 (3))
- EIF2B1 (eukaryotic translation initiation factor 2B subunit alpha): green, (biallelic; Leukoencephalopathy with vanishing white matter, 603896 (3))
- EIF2B2: green, (biallelic; Leukoencephalopathy with vanishing white matter, 603896 (3))
- EIF2B3: green, (biallelic; Leukoencephalopathy with vanishing white matter, 603896 (3))
- EIF2B4: green, (biallelic; Leukoencephaly with vanishing white matter, 603896 (3))
- EIF2B5: green, (biallelic; Leukoencephalopathy with vanishing white matter, 603896 (3))
- EIF2S3: green, (x-linked; MEHMO syndrome, 300148 (3), X-linked recessive)
- ELAC2: green, (biallelic; Combined oxidative phosphorylation deficiency 17, 615440 (3))
- ELP1: green, (biallelic; Dysautonomia, familial, 223900 (3))
- ELP2: green, (biallelic; Mental retardation, autosomal recessive 58, 617270 (3))
- EMD: green, (x-linked; Emery-Dreifuss muscular dystrophy 1, X-linked, 310300 (3))
- EMG1: green, (biallelic; Bowen-Conradi syndrome, 211180 (3))
- EML1: green, (biallelic; Band heterotopia, 600348 (3), Autosomal recessive)
- ENPP1 (ectonucleotide pyrophosphatase/phosphodiesterase 1): green, (biallelic; Hypophosphatemic rickets, autosomal recessive, 2, 613312 (3))
- EOGT: green, (biallelic; Adams-Oliver syndrome 4, 615297 (3))
- EPCAM: green, (biallelic; Diarrhea 5, with tufting enteropathy, congenital, 613217 (3))
- EPG5: green, (biallelic; Vici syndrome, 242840 (3))
- EPM2A: green, (biallelic; Epilepsy, progressive myoclonic 2A (Lafora), 254780 (3))
- ERBB3: amber, (biallelic; Lethal congenital contractural syndrome 2, 607598 (3))
- ERCC2 (ERCC excision repair 2, TFIIH core complex helicase subunit): green, (biallelic; Cerebrooculofacioskeletal syndrome 2, 610756 (3))
- ERCC4: green, (biallelic; Fanconi anemia, complementation group Q, 615272 (3))
- ERCC5: green, (biallelic; Xeroderma pigmentosum, group G, 278780 (3))
- ERCC6: green, (biallelic; Cockayne syndrome, type B, 133540 (3))
- ERCC6L2: green, (biallelic; Bone marrow failure syndrome 2, 615715 (3))
- ERCC8: green, (biallelic; Cockayne syndrome, type A, 216400 (3))
- ESCO2: green, (biallelic; SC phocomelia syndrome, 269000 (3))
- ETFA (electron transfer flavoprotein subunit alpha): green, (biallelic; Glutaric acidemia IIA, 231680 (3))
- ETFB: green, (biallelic; Glutaric acidemia IIB, 231680 (3))
- ETFDH: green, (biallelic; Glutaric acidemia IIC, 231680 (3))
- ETHE1: green, (biallelic; Ethylmalonic encephalopathy, 602473 (3))
- EVC (EvC ciliary complex subunit 1): green, (biallelic; Ellis-van Creveld syndrome, 225500 (3))
- EVC2: green, (biallelic; Ellis-van Creveld syndrome, 225500 (3))
- EXOSC3: green, (biallelic; Pontocerebellar hypoplasia, type 1B, 614678 (3))
- EXOSC8: green, (biallelic; Pontocerebellar hypoplasia, type 1C, 616081 (3))
- EXTL3: green, (biallelic; Immunoskeletal dysplasia with neurodevelopmental abnormalities, 617425 (3), Autosomal recessive)
- F2: green, (biallelic; Dysprothrombinemia, 613679 (3))
- F5: green, (biallelic; Factor V deficiency, 227400 (3))
- F7: green, (biallelic; Factor VII deficiency, 227500 (3))
- F8: green, (x-linked; Hemophilia A, 306700 (3))
- F9: green, (x-linked; Hemophilia B, 306900 (3))
- FA2H: green, (biallelic; Spastic paraplegia 35, autosomal recessive, 612319 (3))
- FAH: green, (biallelic; Tyrosinemia, type I, 276700 (3))
- FAM161A: red, (biallelic; Retinitis pigmentosa 28, MIM #606068)
- FAM20C (FAM20C golgi associated secretory pathway kinase): green, (biallelic; Raine syndrome, 259775 (3))
- FANCA: green, (biallelic; Fanconi anemia, complementation group A, 227650 (3))
- FANCB: green, (x-linked; Fanconi anemia, complementation group B, 300514 (3))
- FANCC: green, (biallelic; Fanconi anemia, complementation group C, 227645 (3))
- FANCD2: green, (biallelic; Fanconi anemia, complementation group D2, 227646 (3))
- FANCE: green, (biallelic; Fanconi anemia, complementation group E, 600901 (3))
- FANCF: green, (biallelic; Fanconi anemia, complementation group F, 603467 (3))
- FANCG: green, (biallelic; Fanconi anemia, complementation group G, 614082 (3))
- FANCI: green, (biallelic; Fanconi anemia, complementation group I, 609053 (3))
- FANCL: green, (biallelic; Fanconi anemia, complementation group L, 614083 (3))
- FARS2: green, (biallelic; Combined oxidative phosphorylation deficiency 14, 614946 (3))
- FAT4: green, (biallelic; Hennekam lymphangiectasia-lymphedema syndrome 2, 616006 (3))
- FBLN5: green, (biallelic; Cutis laxa, autosomal recessive, type IA, 219100 (3))
- FBP1: green, (biallelic; Fructose-1,6-bisphosphatase deficiency, 229700 (3))
- FBXL4: green, (biallelic; Mitochondrial DNA depletion syndrome 13 (encephalomyopathic type), 615471 (3))
- FBXO7: green, (biallelic; Parkinson disease 15, autosomal recessive, 260300 (3))
- FERMT1 (FERM domain containing kindlin 1): green, (biallelic; Kindler syndrome, 173650 (3))
- FERMT3: green, (biallelic; Leukocyte adhesion deficiency, type III, 612840 (3))
- FGA: green, (biallelic; Afibrinogenemia, congenital, 202400 (3))
- FGB: green, (biallelic; Afibrinogenemia, congenital, 202400 (3))
- FGD4: green, (biallelic; Charcot-Marie-Tooth disease, type 4H, 609311 (3))
- FGG: green, (biallelic; Afibrinogenemia, congenital, 202400 (3))
- FH: green, (biallelic; Fumarase deficiency, 606812 (3))
- FHL1: green, (x-linked; Emery-Dreifuss muscular dystrophy 6, X-linked, 300696 (3))
- FIG4: green, (biallelic; Yunis-Varon syndrome, 216340 (3))
- FITM2: red, (biallelic; Siddiqi syndrome MIM#618635) PMID:28067622 PMID:30214770
- FKBP10: green, (biallelic; Bruck syndrome 1, 259450 (3))
- FKBP14: green, (biallelic; Ehlers-Danlos syndrome with progressive kyphoscoliosis, myopathy, and hearing loss, 614557 (3))
- FKRP: green, (biallelic; Muscular dystrophy-dystroglycanopathy (congenital with brain and eye anomalies), type A, 5, 613153 (3))
- FKTN: green, (biallelic; Muscular dystrophy-dystroglycanopathy (congenital with brain and eye anomalies), type A, 4, 253800 (3))
- FLAD1 (flavin adenine dinucleotide synthetase 1): green, (biallelic; Lipid storage myopathy due to flavin adenine dinucleotide synthetase deficiency, 255100 (3), Autosomal recessive)
- FLNA: green, (x-linked; FG syndrome 2, 300321 (3))
- FLNB (filamin B): green, (biallelic; Spondylocarpotarsal synostosis syndrome, 272460 (3))
- FLVCR1 (FLVCR choline and heme transporter 1): green, (biallelic; Ataxia, posterior column, with retinitis pigmentosa, 609033 (3))
- FLVCR2: green, (biallelic; Proliferative vasculopathy and hydraencephaly-hydrocephaly syndrome, 225790 (3))
- FMR1: green, (x-linked; Fragile X syndrome)
- FOLR1: green, (biallelic; Neurodegeneration due to cerebral folate transport deficiency, 613068 (3))
- FOXE3: green, (biallelic; Aphakia, congenital primary, 610256 (3))
- FOXN1: green, (biallelic; T-cell immunodeficiency, congenital alopecia, and nail dystrophy, 601705 (3))
- FOXP3: green, (x-linked; Immunodysregulation, polyendocrinopathy, and enteropathy, X-linked, 304790 (3))
- FOXRED1: green, (biallelic; Mitochondrial complex I deficiency, 252010 (3))
- FRAS1 (Fraser extracellular matrix complex subunit 1): green, (biallelic; Fraser syndrome, 219000 (3))
- FREM1: green, (biallelic; Bifid nose with or without anorectal and renal anomalies, 608980 (3))
- FREM2: green, (biallelic; Fraser syndrome, 219000 (3))
- FRRS1L: green, (biallelic; Epileptic encephalopathy, early infantile, 37, 616981 (3), Autosomal recessive)
- FTCD: green, (biallelic; Glutamate formiminotransferase deficiency, 229100 (3))
- FTO: green, (biallelic; Growth retardation, developmental delay, coarse facies, and early death, 612938 (3))
- FTSJ1: green, (x-linked; Mental retardation, X-linked 9, 309549 (3))
- FUCA1: green, (biallelic; Fucosidosis, 230000 (3))
- FYCO1 (FYVE and coiled-coil domain autophagy adaptor 1): green, (biallelic; Cataract 18, autosomal recessive, 610019 (3))
- G6PC1 (glucose-6-phosphatase catalytic subunit 1): green, (biallelic; Glycogen storage disease Ia, 232200 (3))
- G6PC3: green, (biallelic; Dursun syndrome, 612541 (3))
- GAA: green, (biallelic; Glycogen storage disease II, 232300 (3))
- GALC: green, (biallelic; Krabbe disease, 245200 (3))
- GALNS (galactosamine (N-acetyl)-6-sulfatase): green, (biallelic; Mucopolysaccharidosis IVA, 253000 (3))
- GALT: green, (biallelic; Galactosemia, 230400 (3))
- GAMT: green, (biallelic; Cerebral creatine deficiency syndrome 2, 612736 (3))
- GAN: green, (biallelic; Giant axonal neuropathy-1, 256850 (3))
- GATM: green, (biallelic; Cerebral creatine deficiency syndrome 3, 612718 (3))
- GBA1: green, (biallelic; Gaucher disease, perinatal lethal, 608013 (3))
- GBA2: green, (biallelic; Spastic paraplegia 46, autosomal recessive, 614409 (3))
- GBE1: green, (biallelic; Glycogen storage disease IV, 232500 (3))
- GCDH: green, (biallelic; Glutaricaciduria, type I, 231670 (3))
- GCH1: green, (biallelic; Dystonia, DOPA-responsive, with or without hyperphenylalaninemia, 128230 (3))
- GDAP1: green, (biallelic; Charcot-Marie-Tooth disease, recessive intermediate, A, 608340 (3))
- GDF1: green, (biallelic; Right atrial isomerism, 208530 (3))
- GDF5: green, (biallelic; Chondrodysplasia, Grebe type, 200700 (3))
- GDI1: green, (x-linked; Mental retardation, X-linked 41, 300849 (3))
- GFM1: green, (biallelic; Combined oxidative phosphorylation deficiency 1, 609060 (3))
- GFPT1: green, (biallelic; Myasthenia, congenital, 12, with tubular aggregates, 610542 (3))
- GHR: green, (biallelic; Laron dwarfism, 262500 (3))
- GJA1: green, (biallelic; Hypoplastic left heart syndrome 1, 241550 (3))
- GJC2: green, (biallelic; Leukodystrophy, hypomyelinating, 2, 608804 (3))
- GK: green, (x-linked; Glycerol kinase deficiency, 307030 (3))
- GLA: green, (x-linked; Fabry disease, 301500 (3))
- GLB1: green, (biallelic; Mucopolysaccharidosis type IVB (Morquio), 253010 (3))
- GLDC: green, (biallelic; Glycine encephalopathy, 605899 (3))
- GLDN: green, (biallelic; Lethal congenital contracture syndrome 11, 617194 (3), Autosomal recessive)
- GLE1: green, (biallelic; Arthrogryposis, lethal, with anterior horn cell disease, 611890 (3))
- GLIS3: green, (biallelic; Diabetes mellitus, neonatal, with congenital hypothyroidism, 610199 (3))
- GLYCTK: green, (biallelic; D-glyceric aciduria, 220120 (3))
- GM2A: green, (biallelic; GM2-gangliosidosis, AB variant, 272750 (3))
- GMPPA: green, (biallelic; Alacrima, achalasia, and mental retardation syndrome, 615510 (3))
- GMPPB: green, (biallelic; Muscular dystrophy-dystroglycanopathy (limb-girdle), type C, 14, 615352 (3))
- GNAT2: green, (biallelic; Achromatopsia-4, 613856 (3))
- GNB5: green, (biallelic; Intellectual developmental disorder with cardiac arrhythmia, 617173 (3), Autosomal recessive)
- GNE: green, (biallelic; Inclusion body myopathy, autosomal recessive, 600737 (3))
- GNPAT (glyceronephosphate O-acyltransferase): green, (biallelic; Chondrodysplasia punctata, rhizomelic, type 2, 222765 (3))
- GNPTAB: green, (biallelic; Mucolipidosis III alpha/beta, 252600 (3))
- GNPTG: green, (biallelic; Mucolipidosis III gamma, 252605 (3))
- GNS: green, (biallelic; Mucopolysaccharidosis type IIID, 252940 (3))
- GORAB: green, (biallelic; Geroderma osteodysplasticum, 231070 (3))
- GOSR2: green, (biallelic; Epilepsy, progressive myoclonic 6, 614018 (3))
- GPAA1: green, (biallelic; Glycosylphosphatidylinositol biosynthesis defect 15, 617810 (3), Autosomal recessive)
- GPC3: green, (x-linked; Simpson-Golabi-Behmel syndrome, type 1, 312870 (3))
- GPC6: green, (biallelic; Omodysplasia 1, 258315 (3))
- GPHN: green, (biallelic; Molybdenum cofactor deficiency C, 615501 (3))
- GPR143: green, (x-linked; Ocular albinism, type I, Nettleship-Falls type, 300500 (3))
- GPR179: green, (biallelic; Night blindness, congenital stationary (complete), 1E, autosomal recessive, 614565 (3))
- GPSM2: green, (biallelic; Chudley-McCullough syndrome, 604213 (3))
- GPT2: green, (biallelic; Mental retardation, autosomal recessive 49, 616281 (3))
- GRM1 (glutamate metabotropic receptor 1): green, (biallelic; Spinocerebellar ataxia, autosomal recessive 13, 614831 (3))
- GSS (glutathione synthetase): green, (biallelic; Glutathione synthetase deficiency, 266130 (3))
- GTF2H5: green, (biallelic; Trichothiodystrophy 3, photosensitive, 616395 (3))
- GTPBP2: red, (biallelic; Jaberi-Elahi syndrome, MIM#617988) PMID:26675814 PMID:29449720
- GTPBP3: green, (biallelic; Combined oxidative phosphorylation deficiency 23, 616198 (3))
- GUCY1A1: green, (biallelic; Moyamoya 6 with achalasia, 615750 (3))
- GUCY2C: green, (biallelic; Meconium ileus, 614665 (3))
- GUCY2D: green, (biallelic; Leber congenital amaurosis 1, 204000 (3))
- GUSB: green, (biallelic; Mucopolysaccharidosis VII, 253220 (3))
- GYS2: green, (biallelic; Glycogen storage disease 0, liver, 240600 (3))
- HACE1: green, (biallelic; Spastic paraplegia and psychomotor retardation with or without seizures, 616756 (3), Autosomal recessive)
- HADH: green, (biallelic; 3-hydroxyacyl-CoA dehydrogenase deficiency, 231530 (3))
- HADHA: green, (biallelic; Fatty liver, acute, of pregnancy, 609016 (3))
- HADHB: green, (biallelic; Trifunctional protein deficiency, 609015 (3))
- HAMP: green, (biallelic; Hemochromatosis, type 2B, 613313 (3))
- HAX1 (HCLS1 associated protein X-1): green, (biallelic; Neutropenia, severe congenital 3, autosomal recessive, 610738 (3))
- HBB (hemoglobin subunit beta): green, (biallelic; Thalassemias, beta-, 613985 (3))
- HCFC1: green, (x-linked; Mental retardation, X-linked 3 (methylmalonic acidemia and homocysteinemia, cblX type ), 309541 (3))
- HEPACAM: green, (biallelic; Megalencephalic leukoencephalopathy with subcortical cysts 2A, 613925 (3))
- HERC2 (HECT and RLD domain containing E3 ubiquitin protein ligase 2): green, (biallelic; Mental retardation, autosomal recessive 38, 615516 (3))
- HES7: green, (biallelic; Spondylocostal dysostosis 4, autosomal recessive, 613686 (3))
- HESX1: green, (biallelic; Septooptic dysplasia, 182230 (3))
- HEXA: green, (biallelic; Tay-Sachs disease, 272800 (3))
- HEXB: green, (biallelic; Sandhoff disease, infantile, juvenile, and adult forms, 268800 (3))
- HGSNAT (heparan-alpha-glucosaminide N-acetyltransferase): green, (biallelic; Mucopolysaccharidosis type IIIC (Sanfilippo C), 252930 (3))
- HIBCH: green, (biallelic; 3-hydroxyisobutryl-CoA hydrolase deficiency, 250620 (3))
- HINT1: green, (biallelic; Neuromyotonia and axonal neuropathy, autosomal recessive, 137200 (3))
- HJV: green, (biallelic; Hemochromatosis, type 2A, 602390 (3))
- HK1: green, (biallelic; Neuropathy, hereditary motor and sensory, Russe type, 605285 (3))
- HLCS: green, (biallelic; Holocarboxylase synthetase deficiency, 253270 (3))
- HMGCL: green, (biallelic; HMG-CoA lyase deficiency, 246450 (3))
- HMGCS2 (3-hydroxy-3-methylglutaryl-CoA synthase 2): green, (biallelic; HMG-CoA synthase-2 deficiency, 605911 (3))
- HOXA1: green, (biallelic; Athabaskan brainstem dysgenesis syndrome, 601536 (3))
- HPD: green, (biallelic; Tyrosinemia, type III, 276710 (3))
- HPGD: green, (biallelic; Cranioosteoarthropathy, 259100 (3))
- HPRT1: green, (x-linked; Lesch-Nyhan syndrome, 300322 (3))
- HPS1: green, (biallelic; Hermansky-Pudlak syndrome 1, 203300 (3))
- HPS3: green, (biallelic; Hermansky-Pudlak syndrome 3, 614072 (3))
- HPS4: green, (biallelic; Hermansky-Pudlak syndrome 4, 614073 (3))
- HPS5: green, (biallelic; Hermansky-Pudlak syndrome 5, 614074 (3))
- HPS6: green, (biallelic; Hermansky-Pudlak syndrome 6, 614075 (3))
- HPSE2: green, (biallelic; Urofacial syndrome 1, 236730 (3))
- HSD17B10: green, (x-linked; HSD10 mitochondrial disease)
- HSD17B4: green, (biallelic; D-bifunctional protein deficiency, 261515 (3))
- HSD3B2: green, (biallelic; 3-beta-hydroxysteroid dehydrogenase, type II, deficiency, 201810 (3))
- HSD3B7: green, (biallelic; Bile acid synthesis defect, congenital, 1, 607765 (3))
- HSPD1: green, (biallelic; Leukodystrophy, hypomyelinating, 4, 612233 (3))
- HSPG2: green, (biallelic; Schwartz-Jampel syndrome, type 1, 255800 (3))
- HTRA2: green, (biallelic; 3-methylglutaconic aciduria, type VIII, 617248 (3), Autosomal recessive)
- HUWE1: green, (x-linked; Mental retardation, X-linked syndromic, Turner type, 300706 (3))
- HYCC1: green, (biallelic; Leukodystrophy, hypomyelinating, 5, 610532 (3))
- HYDIN: green, (biallelic; Ciliary dyskinesia, primary, 5, 608647 (3))
- HYLS1: green, (biallelic; Hydrolethalus syndrome, 236680 (3))
- IARS1: green, (biallelic; Growth retardation, intellectual developmental disorder, hypotonia, and hepatopathy, 617093 (3), Autosomal recessive)
- IARS2: green, (biallelic; ?Cataracts, growth hormone deficiency, sensory neuropathy, sensorineural hearing loss, and skeletal dysplasia)
- IBA57: green, (biallelic; Multiple mitochondrial dysfunctions syndrome 3, 615330 (3), Autosomal recessive)
- ICOS: green, (biallelic; Immunodeficiency, common variable, 1, 607594 (3))
- IDS: green, (x-linked; Mucopolysaccharidosis II, 309900 (3))
- IDUA: green, (biallelic; Mucopolysaccharidosis Ih, 607014 (3))
- IER3IP1: green, (biallelic; Microcephaly, epilepsy, and diabetes syndrome, 614231 (3))
- IFNGR1: green, (biallelic; Immunodeficiency 27A, mycobacteriosis, AR, 209950 (3))
- IFNGR2: green, (biallelic; Immunodeficiency 28, mycobacteriosis, 614889 (3))
- IFT122: green, (biallelic; Cranioectodermal dysplasia 1, 218330 (3))
- IFT140: green, (biallelic; Short-rib thoracic dysplasia 9 with or without polydactyly, 266920 (3))
- IFT172: green, (biallelic; Short-rib thoracic dysplasia 10 with or without polydactyly, 615630 (3))
- IFT80: green, (biallelic; Short-rib thoracic dysplasia 2 with or without polydactyly, 611263 (3))
- IGF1R: green, (biallelic; Insulin-like growth factor I, resistance to, 270450 (3))
- IGFBP7: green, (biallelic; Retinal arterial macroaneurysm with supravalvular pulmonic stenosis, 614224 (3))
- IGHM: green, (biallelic; Agammaglobulinemia 1, 601495 (3))
- IGHMBP2: green, (biallelic; Neuronopathy, distal hereditary motor, type VI, 604320 (3))
- IKBKB: green, (biallelic; Immunodeficiency 15, 615592 (3))
- IKBKG: green, (x-linked; Ectodermal, dysplasia, anhidrotic, lymphedema and immunodeficiency, 300301 (3))
- IL10RA: green, (biallelic; Inflammatory bowel disease 28, early onset, autosomal recessive, 613148 (3))
- IL10RB: green, (biallelic; Inflammatory bowel disease 25, early onset, #MIM612657) PMID:22549091
- IL11RA: green, (biallelic; Craniosynostosis and dental anomalies, 614188 (3))
- IL12RB1: green, (biallelic; Immunodeficiency 30, 614891 (3))
- IL17RA: green, (biallelic; Immunodeficiency 51, 613953 (3), Autosomal recessive)
- IL1RAPL1: green, (x-linked; Mental retardation, X-linked 21/34, 300143 (3))
- IL1RN (interleukin 1 receptor antagonist): green, (biallelic; Interleukin 1 receptor antagonist deficiency, 612852 (3))
- IL2RG: green, (x-linked; Severe combined immunodeficiency, X-linked, 300400 (3))
- IL7R: green, (biallelic; Severe combined immunodeficiency, T-cell negative, B-cell/natural killer cell-positive type, 608971 (3))
- IMPG2: red, (biallelic; Retinitis pigmentosa 56, MIM #613801)
- INPP5E (inositol polyphosphate-5-phosphatase E): green, (biallelic; Joubert syndrome 1, 213300 (3))
- INPP5K: green, (biallelic; Muscular dystrophy, congenital, with cataracts and intellectual disability, 617404 (3), Autosomal recessive)
- INPPL1 (inositol polyphosphate phosphatase like 1): green, (biallelic; Opsismodysplasia, 258480 (3))
- INSR: green, (biallelic; Leprechaunism, 246200 (3))
- INVS: green, (biallelic; Nephronophthisis 2, infantile, 602088 (3))
- IQCB1: green, (biallelic; Senior-Loken syndrome 5, 609254 (3))
- IQSEC2: green, (x-linked; Mental retardation, X-linked 1, 309530 (3))
- ISCA1: red, (biallelic; Multiple mitochondrial dysfunctions syndrome 5, MIM#	617613) PMID:28356563 PMID:32092383
- ISCA2: green, (biallelic; Multiple mitochondrial dysfunctions syndrome 4, 616370 (3))
- ITCH: green, (biallelic; Autoimmune disease, multisystem, with facial dysmorphism, 613385 (3))
- ITGA3: red, (biallelic; Interstitial lung disease, nephrotic syndrome, and epidermolysis bullosa, congenital, MIM# 614748) PMID:22512483 PMID:25810266
- ITGA6: green, (biallelic; Epidermolysis bullosa, junctional, with pyloric stenosis, 226730 (3))
- ITGB2: green, (biallelic; Leukocyte adhesion deficiency, 116920 (3))
- ITGB4: green, (biallelic; Epidermolysis bullosa, junctional, with pyloric atresia, 226730 (3))
- ITK (IL2 inducible T cell kinase): green, (biallelic; Lymphoproliferative syndrome 1, 613011 (3))
- ITPR1: green, (biallelic; Gillespie syndrome, 206700 (3), Autosomal recessive)
- IVD: green, (biallelic; Isovaleric acidemia, 243500 (3))
- JAGN1: green, (biallelic; Neutropenia, severe congenital, 6, autosomal recessive, 616022 (3))
- JAK3: green, (biallelic; SCID, autosomal recessive, T-negative/B-positive type, 600802 (3))
- JAM3: green, (biallelic; Hemorrhagic destruction of the brain, subependymal calcification, and cataracts, 613730 (3))
- JUP: green, (biallelic; Naxos disease, 601214 (3))
- KATNB1: green, (biallelic; Lissencephaly 6, with microcephaly, 616212 (3))
- KCNE1: amber, (biallelic; Jervell and Lange-Nielsen syndrome 2, 612347 (3))
- KCNJ1: green, (biallelic; Bartter syndrome, type 2, 241200 (3))
- KCNJ10: green, (biallelic; SESAME syndrome, 612780 (3))
- KCNJ11: green, (biallelic; Hyperinsulinemic hypoglycemia, familial, 2, 601820 (3))
- KCNQ1: green, (biallelic; Jervell and Lange-Nielsen syndrome, 220400 (3))
- KCNV2: green, (biallelic; Retinal cone dystrophy 3B, 610356 (3))
- KCTD7 (potassium channel tetramerization domain containing 7): green, (biallelic; Epilepsy, progressive myoclonic 3, with or without intracellular inclusions, 611726 (3))
- KDM5C: green, (x-linked; Mental retardation, X-linked, syndromic, Claes-Jensen type, 300534 (3))
- KIAA0586: green, (biallelic; Short-rib thoracic dysplasia 14 with polydactyly, 616546 (3), Autosomal recessive)
- KIF14: green, (biallelic; Microcephaly 20, primary, autosomal recessive, 617914 (3))
- KIF1A: green, (biallelic; Spastic paraplegia 30, autosomal recessive, 610357 (3))
- KIF1C: green, (biallelic; Spastic ataxia 2, autosomal recessive, 611302 (3))
- KIF7: green, (biallelic; Hydrolethalus syndrome 2, 614120 (3))
- KIFBP: green, (biallelic; Goldberg-Shprintzen megacolon syndrome, 609460 (3))
- KLHL40: green, (biallelic; Nemaline myopathy 8, autosomal recessive, 615348 (3))
- KLHL41: green, (biallelic; Nemaline myopathy 9, 615731 (3))
- KLHL7: green, (biallelic; PERCHING syndrome, 617055 (3))
- KNL1: green, (biallelic; Microcephaly 4, primary, autosomal recessive, 604321 (3))
- KPTN: green, (biallelic; Mental retardation, autosomal recessive 41, 615637 (3))
- KRT10 (keratin 10): green, (biallelic; Epidermolytic hyperkeratosis, 113800 (3), Autosomal recessive)
- KRT14: green, (biallelic; Epidermolysis bullosa simplex, recessive 1, 601001 (3))
- KRT5: green, (biallelic; Epidermolysis bullosa simplex, recessive 1, 601001 (3))
- KRT8: red, (monoallelic; CIRRHOSIS, FAMILIAL, MIM #215600) PMID:15235035 PMID:11372009
- KRT85: green, (biallelic; Ectodermal dysplasia 4, hair/nail type, 602032 (3))
- KY: green, (biallelic; Myopathy, myofibrillar, 7, 617114 (3), Autosomal recessive)
- L1CAM (L1 cell adhesion molecule): green, (x-linked; MASA syndrome, 303350 (3))
- L2HGDH: green, (biallelic; L-2-hydroxyglutaric aciduria, 236792 (3))
- LAMA1: green, (biallelic; Poretti-Boltshauser syndrome, 615960 (3))
- LAMA2: green, (biallelic; Muscular dystrophy, congenital merosin-deficient, 607855 (3))
- LAMA3: green, (biallelic; Epidermolysis bullosa, junctional, Herlitz type, 226700 (3))
- LAMB1: green, (biallelic; Lissencephaly 5, 615191 (3))
- LAMB2: green, (biallelic; Pierson syndrome, 609049 (3))
- LAMB3: green, (biallelic; Epidermolysis bullosa, junctional, Herlitz type, 226700 (3))
- LAMC2: green, (biallelic; Epidermolysis bullosa, junctional, Herlitz type, 226700 (3))
- LAMC3: green, (biallelic; Cortical malformations, occipital, 614115 (3))
- LARGE1: green, (biallelic; Muscular dystrophy-dystroglycanopathy (congenital with brain and eye anomalies), type A, 6, 613154 (3))
- LARP7: green, (biallelic; Alazami syndrome, 615071 (3))
- LARS1: green, (biallelic; Infantile liver failure syndrome 1, MIM# 615438)
- LARS2: green, (biallelic; Perrault syndrome 4, 615300 (3))
- LAT: green, (biallelic; Immunodeficiency 52, MIM#	617514) PMID:27242165 PMID:27522155
- LBR: green, (biallelic; Greenberg skeletal dysplasia, 215140 (3))
- LCA5: green, (biallelic; Leber congenital amaurosis 5, 604537 (3))
- LCAT: green, (biallelic; Norum disease, 245900 (3))
- LDHA: green, (biallelic; Glycogen storage disease XI, 612933 (3))
- LDHB: green, (biallelic; Lactate dehydrogenase-B deficiency, MIM# 614128) PMID:6383647
- LDLR: green, (biallelic; LDL cholesterol level QTL2/Hypercholesterolemia, familial)
- LDLRAP1: green, (biallelic; Hypercholesterolemia, familial, autosomal recessive, 603813 (3))
- LEP: green, (biallelic; Obesity, morbid, due to leptin deficiency, 614962 (3))
- LGI4: green, (biallelic; Arthrogryposis multiplex congenita, neurogenic, with myelin defect, 617468 (3), Autosomal recessive)
- LHX3: green, (biallelic; Pituitary hormone deficiency, combined, 3, 221750 (3))
- LIAS (lipoic acid synthetase): green, (biallelic; Pyruvate dehydrogenase lipoic acid synthetase deficiency, 614462 (3))
- LIFR: green, (biallelic; Stuve-Wiedemann syndrome/Schwartz-Jampel type 2 syndrome, 601559 (3))
- LIG4: green, (biallelic; LIG4 syndrome, 606593 (3))
- LINS1 (lines homolog 1): green, (biallelic; Mental retardation, autosomal recessive 27, 614340 (3))
- LIPA: green, (biallelic; Cholesteryl ester storage disease, 278000 (3))
- LIPC: green, (biallelic; Hepatic lipase deficiency, 614025 (3))
- LIPT1 (lipoyltransferase 1): green, (biallelic; Lipoyltransferase 1 deficiency, 616299 (3))

Parent terms: is a Screening
